AGCACCA
Homo sapiens, miEAA, miRBase Seed family mature

microRNAs (3):
- hsa-miR-29a-3p
- hsa-miR-29b-3p
- hsa-miR-29c-3p
